D-xylulose reductase activity
Candida parapsilosis CDC317, Gene Ontology annotations

Catalysis of the reaction: NAD+ + xylitol = D-xylulose + H+ + NADH.

Identifier: GO:0046526
Synonyms: xylitol dehydrogenase activity
Parent terms: is a oxidoreductase activity, acting on the CH-OH group of donors, NAD or NADP as acceptor; is a hexitol dehydrogenase activity
Aspect: molecular function
Evidence codes: IEA electronic annotation

Genes annotated directly (1):
- XYL2 (L-iditol 2-dehydrogenase): enables, IEA
